KCNN2 (Homo sapiens): relations recorded in MSigDB transcription factor motif sets

KCNN2 has its expression controlled by ATF3; ATF4; DDIT3; EGR1; EGR2; EGR3; EGR4; ESR1; FOXO4; GATA1; GTF3A; MTF1; MYOD1; NHLH1; PAX4; REL; RELA; REPIN1; SMAD4; SOX9; SP1; SPZ1; SRY; STAT3; TCF3.
KCNN2 has its expression controlled by TFAP4; TFCP2.